ubiquitin-dependent protein catabolic process via the N-end rule pathway
Pseudomonas aeruginosa PAO1, Gene Ontology annotations

The chemical reactions and pathways resulting in the breakdown of a protein or peptide covalently tagged with ubiquitin, via the N-end rule pathway. In the N-end rule pathway, destabilizing N-terminal residues (N-degrons) in substrates are recognized by E3 ligases (N-recognins), whereupon the substrates are linked to ubiquitin and then delivered to the proteasome for degradation.

Identifier: GO:0071596
Synonyms: ubiquitin-dependent protein breakdown via the N-end rule pathway; ubiquitin-dependent protein catabolism via the N-end rule pathway; ubiquitin-dependent protein degradation via the N-end rule pathway
Parent terms: is a proteasome-mediated ubiquitin-dependent protein catabolic process
Aspect: biological process
Evidence codes: IEA electronic annotation

Genes annotated directly (1):
- PA2618 (arginyl-tRNA--protein transferase): involved in, IEA
